Organism: Candida tropicalis MYA-3404
Source: Gene Ontology annotations
Aspect: biological process
Evidence codes: IEA electronic annotation

Genes annotated directly: acts upstream of or within, IEA (10):
RPT2 RPT5 UBR1 CTRG_01134 RPT4 CTRG_02113 PR26 RPT6 AFG3 RPT1

Further genes annotated to more specific terms (40):
- CTRG_04237 (putative ubiquitin-specific protease)
- CTRG_02341 (ubiquitin-ubiquitin ligase)
- CTRG_01346 (polyubiquitin-binding protein)
- RAD23 (Rad23p)
- CDC53 (cullin)
- UBP6 (ubiquitin-specific protease)
- CTRG_04611 (putative ubiquitin-specific protease)
- CTRG_00743 (uncharacterized protein)
- TIP120 (Tip120p)
- PUP2 (proteasome core particle subunit alpha 5)
- CTRG_00472 (ubiquitin carboxyl-terminal hydrolase)
- RTT101 (cullin)
- CTRG_03025 (uncharacterized protein)
- MSI3 (adenyl-nucleotide exchange factor)
- CTRG_05912 (E2 ubiquitin-conjugating protein)
- UBP1 (ubiquitin-specific protease)
- YUH2 (Yuh2p)
- CTRG_01046 (cullin)
- SKP1 (SCF ubiquitin ligase subunit)
- CTRG_04997 (E3 ubiquitin-protein ligase)
- PRE5 (proteasome core particle subunit alpha 6)
- CTRG_01088 (arginyltransferase)
- RPN4 (stress-regulated transcription factor)
- CTRG_02816 (uncharacterized protein)
- CDC4 (SCF ubiquitin ligase complex subunit)
- CTRG_03923 (ubiquitin-specific protease)
- CTRG_03720 (mRNA splicing protein)
- SCL1 (proteasome core particle subunit alpha 1)
- CTRG_02092 (ubiquitin-specific protease)
- CTRG_02089 (ubiquitin-specific protease)
- CTRG_01426 (ubiquitin-specific protease)
- CTRG_00656 (ubiquitin-specific protease)
- CTRG_00611 (E3 ubiquitin-protein ligase)
- CTRG_05682 (anaphase promoting complex subunit 2)
- CTRG_04248 (ubiquitin-specific protease)
- CTRG_03559 (uncharacterized protein)
- PRE9 (proteasome core particle subunit alpha 3)
- PRE10 (proteasome core particle subunit alpha 7)
- UBP13 (ubiquitin-specific protease)
- DOA4 (ubiquitin-specific protease)

GO term: protein catabolic process
The chemical reactions and pathways resulting in the breakdown of a protein by the destruction of the native, active configuration, with or without the hydrolysis of peptide bonds.
Identifier: GO:0030163
Synonyms: cellular protein breakdown; cellular protein catabolic process; cellular protein catabolism; cellular protein degradation; protein breakdown; protein catabolism
Parent terms: is a macromolecule catabolic process; is a protein metabolic process
Child terms with annotated genes: proteasomal protein catabolic process (10); modification-dependent protein catabolic process (36)
